PMC10993494__F9
Homo sapiens, Harmonizome dataset PFOCR Pathway Figure Associations 2024

Extracellular vesicles-coupled miRNAs from oviduct and uterus modulate signaling pathways related to lipid metabolism and bovine early embryo development (Pathway Figure Optical Character Recognition, )

Study: PMC10993494
Link: https://pfocr.wikipathways.org/figures/PMC10993494__F9.html
Set type: pathway
Association: protein-pathway associations extracted from figures in published literature
Measurement: association by literature curation

Genes (59):
LPL IL1B ATP5IF1 TP53 CD36 ACACB TNF ADIPOQ NOS2 CYP46A1 PIK3R1 PGR CDC42 SREBF1 TGFB1 FOXO1 IFNG ZNF117 FADD ARPC3 LEP EDN1 RAC1 ANGPTL4 PNPLA2
CEBPA CXCL8 STRADA FADS1 MYD88 IGF1 MMP3 ESR1 RXRA CCL4 PMAIP1 CEBPB NR5A2 FASN PMP22 ADM CASP1 CCKBR PDGFB INPP5D PPARG CUX1 PPP1R10 TMEM169 FGF7
ELOVL6 USP48 FURIN IL6 MPO PNPLA3 PTGS2 SP1 INSIG1
